PFOCR Pathways 2023
Organism: Homo sapiens
Source: Enrichr
Each entry lists genes read from a pathway figure of a published paper.

PTH, JUN, TRAF6, TRADD, FADD, MTOR (PMC6838739 F1)
EGF, TGFA, HBEGF, MTOR, EGFR (PMC4266699 F1)
MAX, GNB5, PTEN, KRAS, MTOR, EGFR (PMC6850018 F1)
C5, CD40, IDE, TCN1, CD38, CP (PMC6850109 F1)
RAB43, RAB10, RAB35, LRRK2, VPS35, RAB29, VPS29, PPM1H (PMC6850886 F12)
STAT1, MX1, MX2, ISG15, OASL, IFNAR1, JAK1, IFNAR2 (PMC6851170 F9)
SOCS3, STAT3, PTEN, MTOR, JAK2 (PMC5090832 F1)
CBX4, XIAP, USP13, USP2, UBE3A, UBE2B, UBE2N (PMC6852943 F2)
DAO, BCR, EGF, CYLD, CNTF, TNF, NGF, EDAR (PMC6854009 F4)
POLB, FEN1, LIG1, APEX1, XRCC1, LIG3, AGT (PMC3201689 F1)
RXRA, ABCC2, PPARA, AHR, RXRG (PMC6854988 F11)
AIM2, IL6, IRF3, TLR9, TNF, CGAS, IRF7, TLR7 (PMC7243790 F3)
TSG101, CD63, CD9, PTEN, DNMT1, EGFR, RBM11 (PMC6441234 F1)
CXCL10, CXCL8, CXCL9, CCL22, CXCR1, CXCR3, IDO1, CCR4 (PMC7998891 F6)
TLR2, TLR1, MYD88, CDH1, ALDH1A2 (PMC3246074 F2)
CRP, IL16, LBP, CCL18, TLR4 (PMC6759464 F1)
SPIB, TH, PHB1, CEBPE, RING1, MYC, MITF, CDA (PMC4423889 F3)
TDO2, KYNU, KMO, IDO1, IDO2 (PMC6857641 F1)
IK, IL6, CCL12, CCL2, VCAM1, ICAM1, C3 (PMC6386894 F3)
MAVS, TRAF5, TRAF6, IRF3, TRAF2 (PMC6858087 F1)
MDC1, RNF168, MRE11, ATM, RNF8, RAD50 (PMC6858307 F1)
AR, RB1, CDK6, CDK4, CHEK2, ATM, CDK12, BRCA2 (PMC6858516 F1)
AR, RB1, SOX2, AURKA, EZH2 (PMC6858516 F6)
NAMPT, QPRT, NRK, SARM1, NAPRT, ACMSD, CD38 (PMC6858840 F1)
CAT, MPC1, MPC2, GAPDH-PS15, CD36, MTOR, GAPDH (PMC6859487 F1)
TLR2, NLRP3, NOD1, NOD2, TAP1, NLRC5, B2M (PMC6859786 F1)
PINK1, BAG6, BAG3, BAG4, BAG1, NBR1 (PMC7865480 F3)
ACE, CASR, AVP, AQP3, AQP4, AQP2 (PMC6862519 F3)
AANAT, ASMT, HMGB1, AHR, PDC, SOD2 (PMC6862663 F1)
CD40, LAMP1, TRAF6, IFNG, ULK1, EGFR (PMC6146372 F3)
MYD88, TRAF6, IRAK1, IRAK4, PIN1 (PMC6866135 F1)
TGFB1, UGDH, MTA1, RAB31, SNAI1, MMP9, SIRT1, EGFR (PMC6870983 F2)
LATS2, LATS1, GSK3B, MST1, NF2 (PMC6871180 F3)
LATS2, LATS1, SRC, NF2, PDK1 (PMC6873206 F4)
ERBB3, MET, PDK1, EGFR, PDK2 (PMC6873421 F2)
PTPN11, NF1, HRAS, BRAF, RAF1 (PMC6873535 F2)
TUBB, MLST8, POLR2G, PRC1, LAT (PMC6873994 F4)
RASSF5, MST1, RARA, KRAS, EGFR (PMC6874141 F1)
COQ5, COQ3, COQ2, KLHL27, COQ7, COQ6 (PMC6874216 F1)
FAS, TSC2, MFF, MTOR, NOX1, MFN1 (PMC6874879 F2)
